# abnormal primary cilium physiology

Organism: Mus musculus (genes given as human orthologs)
Source: Harmonizome dataset MPO Gene-Phenotype Associations
Set type: phenotype
Association: gene-phenotype associations from phenotyping studies of knockout mice
Measurement: association by various assays depending on phenotype

any functional anomaly of a cilium found on many different cell types that is typically present in a single copy per cell; a primary cilium may have a variable array of axonemal microtubules and may or may not contain molecular motors (Mammalian Phenotype Ontology, MP_0013210)

Genes (9):
BICC1, CIMAP3, DNAH11, FOXJ1, INVS, KIF3A, MKS1, NOTO, PKD1

Link: http://www.informatics.jax.org/searches/Phat.cgi?id=MP:0013210
